Organism: Mus musculus
Source: CellMarker 2.0
Tissue: Anterior lobule
Condition: normal

Marker genes (1):
- Rasgrf1 (RAS protein-specific guanine nucleotide-releasing factor 1): experiment (PMID 34616064)

Cell type: Golgi cell, Anterior lobule
Cell Ontology: CL:0000119
Papers: A transcriptomic atlas of mouse cerebellar cortex comprehensively defines cell types. Nature 2021 (PMID 34616064)
